Disease: primary hypoalphalipoproteinemia 2
Species: Mus musculus
Database: Alliance of Genome Resources disease annotations
Description: A hypolipoproteinemia that is characterized by dysfunctional apoA-I production, resulting in undetectable levels of apoA-I in serum and in markedly low levels of serum high density lipoprotein cholesterol, is generally an autosomal recessive disorder associated with extensive atherosclerosis, xanthomas, and corneal opacities, and that has material basis in homozygous, compound heterozygous, or heterozygous mutation in the APOA1 gene on chromosome 11q23.
Identifier: DOID:0080958
Synonyms: APOA1 Deficiency; APOA1-RELATED CONDITION; apolipoprotein A-I deficiency; CORNEAL CLOUDING DUE TO APOLIPOPROTEIN A-I DEFICIENCY; deficiency of apolipoprotein A-I
Parent terms: is a apolipoprotein C-III deficiency; is a Hypoalphalipoproteinemias
Evidence codes: IEA electronic annotation

Associated genes (1):
- Apoa1 (apolipoprotein A-I): implicated via orthology, IEA based on APOA1 (Hsa)
